# inositol phosphate-mediated signaling (GO:0048016)

Organism: Homo sapiens
Source: miEAA, GO Annotations indirect mature

microRNAs (181):
hsa-let-7a-5p, hsa-let-7b-5p, hsa-let-7c-5p, hsa-let-7d-5p, hsa-let-7e-5p, hsa-let-7f-5p, hsa-let-7g-5p, hsa-let-7i-5p, hsa-miR-1-3p, hsa-miR-1200, hsa-miR-124-3p, hsa-miR-125a-5p, hsa-miR-1273h-5p, hsa-miR-1279, hsa-miR-1281, hsa-miR-1294, hsa-miR-1295b-3p, hsa-miR-1298-5p, hsa-miR-130a-3p, hsa-miR-130b-3p, hsa-miR-130b-5p, hsa-miR-142-3p, hsa-miR-145-3p, hsa-miR-149-3p, hsa-miR-155-5p,
hsa-miR-1827, hsa-miR-18a-3p, hsa-miR-1913, hsa-miR-192-5p, hsa-miR-199a-5p, hsa-miR-19a-5p, hsa-miR-19b-1-5p, hsa-miR-19b-2-5p, hsa-miR-202-3p, hsa-miR-210-3p, hsa-miR-215-5p, hsa-miR-2467-5p, hsa-miR-25-5p, hsa-miR-26b-5p, hsa-miR-29a-5p, hsa-miR-301a-3p, hsa-miR-301b-3p, hsa-miR-30b-3p, hsa-miR-3183, hsa-miR-3188, hsa-miR-3190-5p, hsa-miR-3191-5p, hsa-miR-3192-5p, hsa-miR-324-3p, hsa-miR-324-5p,
hsa-miR-328-3p, hsa-miR-335-3p, hsa-miR-335-5p, hsa-miR-338-3p, hsa-miR-339-5p, hsa-miR-33a-5p, hsa-miR-33b-5p, hsa-miR-34b-3p, hsa-miR-3529-5p, hsa-miR-3606-3p, hsa-miR-3611, hsa-miR-3614-5p, hsa-miR-3666, hsa-miR-3680-3p, hsa-miR-3689a-3p, hsa-miR-3689b-3p, hsa-miR-3689c, hsa-miR-3689d, hsa-miR-377-5p, hsa-miR-379-5p, hsa-miR-3920, hsa-miR-3927-3p, hsa-miR-3929, hsa-miR-3975, hsa-miR-4269,
hsa-miR-4277, hsa-miR-4279, hsa-miR-4282, hsa-miR-4295, hsa-miR-4307, hsa-miR-4324, hsa-miR-4328, hsa-miR-433-3p, hsa-miR-4438, hsa-miR-4458, hsa-miR-4478, hsa-miR-4493, hsa-miR-4500, hsa-miR-450b-5p, hsa-miR-454-3p, hsa-miR-4649-3p, hsa-miR-4653-3p, hsa-miR-4668-3p, hsa-miR-4701-5p, hsa-miR-4710, hsa-miR-4722-5p, hsa-miR-4723-3p, hsa-miR-4726-3p, hsa-miR-4727-5p, hsa-miR-4728-5p,
hsa-miR-4731-5p, hsa-miR-4753-3p, hsa-miR-4768-3p, hsa-miR-4768-5p, hsa-miR-4769-3p, hsa-miR-4789-3p, hsa-miR-485-5p, hsa-miR-490-3p, hsa-miR-5000-5p, hsa-miR-5001-3p, hsa-miR-507, hsa-miR-5089-5p, hsa-miR-513a-3p, hsa-miR-513c-3p, hsa-miR-5193, hsa-miR-520d-5p, hsa-miR-524-5p, hsa-miR-544b, hsa-miR-557, hsa-miR-5582-5p, hsa-miR-5589-5p, hsa-miR-584-3p, hsa-miR-588, hsa-miR-605-3p, hsa-miR-605-5p,
hsa-miR-6074, hsa-miR-6086, hsa-miR-610, hsa-miR-6126, hsa-miR-6134, hsa-miR-619-5p, hsa-miR-648, hsa-miR-6500-3p, hsa-miR-6506-5p, hsa-miR-660-3p, hsa-miR-664a-3p, hsa-miR-665, hsa-miR-670-3p, hsa-miR-6715b-5p, hsa-miR-6728-3p, hsa-miR-6738-3p, hsa-miR-6740-3p, hsa-miR-6746-5p, hsa-miR-6768-5p, hsa-miR-6769b-3p, hsa-miR-6771-5p, hsa-miR-6779-3p, hsa-miR-6779-5p, hsa-miR-6780a-5p, hsa-miR-6785-5p,
hsa-miR-6799-5p, hsa-miR-6800-5p, hsa-miR-6807-5p, hsa-miR-6808-5p, hsa-miR-6809-3p, hsa-miR-6817-5p, hsa-miR-6831-5p, hsa-miR-6833-3p, hsa-miR-6845-3p, hsa-miR-6851-5p, hsa-miR-6873-3p, hsa-miR-6880-3p, hsa-miR-6880-5p, hsa-miR-6883-5p, hsa-miR-6884-5p, hsa-miR-6886-3p, hsa-miR-6893-5p, hsa-miR-7106-5p, hsa-miR-7111-3p, hsa-miR-7154-5p, hsa-miR-7160-5p, hsa-miR-759, hsa-miR-7847-3p, hsa-miR-7851-3p, hsa-miR-7977,
hsa-miR-8060, hsa-miR-8063, hsa-miR-8485, hsa-miR-940, hsa-miR-942-5p, hsa-miR-98-5p
